# Microcephaly-Capillary Malformation Syndrome

Organism: Homo sapiens
Source: Rat Genome Database disease ontology annotations
Evidence codes: IAGP association of genotype and phenotype

Genes annotated directly (1):
- STAMBP (STAM binding protein): IAGP from ClinVar; IAGP from OMIM; IAGP from ClinVar PMID:18414213; 4 more

Identifier: DOID:9004046
Synonyms: MICCAP; STAMBP-RELATED CONDITION
Parent terms: is a microcephaly; is a arteriovenous malformation; is a syndrome; is a Vascular Malformations
